Organism: Homo sapiens
Source: ChEA3 tissue library, urinary
Content: genes co-expressed with the factor in samples of this tissue

Co-expressed genes (300):
FLVCR1, CHD7, BPTF, SENP5, ALMS1, NHLRC2, ZNF678, MGA, USP37, PBRM1, TUT4, ZBTB37, SETD5, ZNF507, PRRC2C, ZNF121, ACVR2B, NSD1, ZNF551, DOCK7, S100PBP, ARID2, AFG2A, PHIP, UBN2,
RC3H1, DCAF16, LATS1, GDAP2, KDM5A, USP49, KMT2A, FZD3, CCP110, GATAD2B, CEP97, ANGEL2, ABI2, CRLF3, WDR33, ZNF100, CCNT1, DCP2, ZNF284, ARID4B, OTUD7B, ZNF652, CLASP2, SBNO1, ZFP14,
USF3, RLIM, PRP4K, KIF1B, SETD2, ZNF8, HELZ, OTUD3, CEP350, ZRANB3, ZNF207, SFPQ, GRK3, RIF1, SCYL3, ZBTB40, ICE2, SYDE2, MYSM1, ZNF451, PRR14L, DICER1, FAM117B, MCM9, GNL3L,
ZSCAN29, ZFP30, ZNF714, NKTR, ZFP82, ATAD2B, BRCA2, REV3L, ALG10B, NAA16, TUBGCP4, ZNF543, ASH1L, QSER1, THADA, TASOR2, TNRC6B, ANKHD1, TASOR, TRIM45, CDK12, ZNF107, ZNF292, ZGRF1, ZNF460,
ZYG11B, LCOR, RBM12B, ZNF37BP, AGO1, USP34, ZNF234, RBM26, METTL8, POGZ, PPARGC1B, RNF169, TRIM33, FANCD2, ZZZ3, GEN1, DHX57, TMED8, MAK, PLEKHA3, ORC2, MTX3, DDI2, POLR1A, NSUN4,
B3GALNT2, TAF1D, ZNF224, ZNF644, SFT2D2, TARBP1, DMTF1, ATRX, MMS22L, PIAS2, HUWE1, ZNF621, RO60, YLPM1, JMY, AQR, ZNF268, SREK1, NAA25, TPR, DCLRE1C, ZNF529, INTS6, NF1, LIG3,
NPAT, RAPGEF6, NEK4, REST, VHL, RAD54L2, CHD6, ZBED6, ZNF776, SFSWAP, ANKRD36B, ADNP, RPL32P3, ZNF37A, GPR63, SRRM1, RBM15, KAT6A, ZC3H8, ZDBF2, GK5, DR1, RICTOR, ZFX, ZNF546,
CLHC1, ZNF426, RANBP2, RPGRIP1L, ZNF780B, CHD8, MAP3K2, KANSL1, BOD1L1, BIRC6, RBBP6, DPY19L3, ZC3H11A, CEP295, SMYD4, LHX4, ZNF619, ZNF780A, XPO4, PHF3, ZNF736, SPICE1, ZNF326, ZNF587B, CEP95,
APC, MCM8, KMT2C, LRRC37A2, RP11-124L9.2, STAG2, ATR, MED12L, EDRF1, FNBP4, ZNF197, FARP2, CACNB4, RLF, CPSF2, PGAP1, SIX4, SELENOI, AGO2, SLX4IP, NAPB, PANK3, POFUT3, PRKDC, USP24,
ZNF562, SENP2, CCSAP, USP46, ZNF724, ZNF417, MBD5, CCNT2, GPATCH8, ZNF568, ZBTB10, TRRAP, EP400P1, HOOK3, REV1, GPATCH2, SMG1, CPLANE1, SUV39H2, ARHGEF26, MRE11, ZNF850, PUS7L, CECR2, INO80D,
VIRMA, NEU3, ZNF280C, PUM1, RGPD6, EVI5, HELLS, SCAI, SMCHD1, ZNF260, PIKFYVE, KLHL11, BAZ2B, ZKSCAN1, CEP78, ASXL2, RBAK, RBM28, LINS1, PTCD2, GLB1L3, DGKE, CHRNA7, ZNF264, CTDSPL2,
PAPOLG, ANAPC1, SPEN, KNTC1, CEP135, ZNF549, CEP192, ARID1A, ARL17B, TET3, CCDC66, RP11-124L9.1, ZNF571, SCAF8, ANKRD26, THOC2, ZNF814, RMND5A, RP11-114M5.1, CEP83, STOX2, MRPS30, MPHOSPH9, CENPC, ZNF283

Transcription factor: POU2F1 (POU class 2 homeobox 1)
